increased circulating tyrosine level
Mus musculus, Mouse Genome Informatics, Mammalian Phenotype annotations of single-gene genotypes

increase in the amount per unit of blood of tyrosine

Identifier: MP:0013723
Synonyms: tyrosinaemia; tyrosinemia
Parent terms: is a abnormal circulating tyrosine level; is a increased circulating amino acid level

Genes whose perturbation gives this phenotype (3):
- Cebpa (CCAAT/enhancer binding protein alpha): Cebpa<tm1Gjd>/Cebpa<tm1Gjd> PMID:7652557
- Cltrn (collectrin, amino acid transport regulator): Cltrn<tm1Thu>/Y PMID:16985211
- Fah (fumarylacetoacetate hydrolase): Fah<tm1Mgo>/Fah<tm1Mgo> PMID:10518553; Fah<tm1Mgo>/Fah<tm1Mgo> PMID:7545495
